Disease: developmental and epileptic encephalopathy 4
Species: Drosophila melanogaster
Database: Alliance of Genome Resources disease annotations
Description: A developmental and epileptic encephalopathy characterized by onset of tonic seizures in early infancy and severely impaired psychomotor development that has material basis in heterozygous mutation in the STXBP1 gene on chromosome 9q34.1.
Identifier: DOID:0080436
Synonyms: DEE4; early infantile epileptic encephalopathy 4; EIEE4; STXBP1-related disorder
Parent terms: is a early infantile epileptic encephalopathy; is a autosomal dominant disease; is a developmental and epileptic encephalopathy
Evidence codes: IEA electronic annotation

Associated genes (1):
- Rop (Ras opposite): implicated, CEA (P{GD1523}unspecified) PMID:38692286; CEA (Rop<A3>) PMID:38692286; CEA (P{KK100853}unspecified) PMID:38692286; 3 more | implicated via orthology, IEA based on STXBP1 (Hsa)
